GO term: CDP-diacylglycerol-glycerol-3-phosphate 3-phosphatidyltransferase activity
Species: Candida albicans SC5314
Database: Gene Ontology annotations
Description: Catalysis of the reaction: sn-glycerol 3-phosphate + CDP-diacylglycerol = 3-(3-sn-phosphatidyl)-sn-glycerol 1-phosphate + CMP + H+.
Identifier: GO:0008444
Parent terms: is a CDP-alcohol phosphatidyltransferase activity
Aspect: molecular function
Evidence codes: IBA biological aspect of ancestor

Genes annotated directly (1):
- PEL1 (CDP-diacylglycerol--glycerol-3-phosphate 3-phosphatidyltransferase): enables, IBA
